Lung_Patnaik10_46genes
Homo sapiens, GeneSigDB

Table S4. NormFinder and geNorm rankings of 25 candidate reference microRNAs Gene expression stability values are shown parenthesized. Lower values indicate greater stability.

Tissue: Lung
Study organism: Human
Platform: miRNA Array
Source paper: PMID 20028859, TableS41

Genes (23):
- HSA-MIR-220B
- MIR183 (microRNA 183)
- MIR197 (microRNA 197)
- MIR208A (microRNA 208a)
- MIR302C (microRNA 302c)
- MIR302D (microRNA 302d)
- MIR30C2 (microRNA 30c-2)
- MIR423 (microRNA 423)
- MIR488 (microRNA 488)
- MIR503 (microRNA 503)
- MIR509-3 (microRNA 509-3)
- MIR518C (microRNA 518c)
- MIR551B (microRNA 551b)
- MIR576 (microRNA 576)
- MIR583 (microRNA 583)
- MIR629 (microRNA 629)
- MIR634 (microRNA 634)
- MIR647 (microRNA 647)
- MIR885 (microRNA 885)
- MIR890 (microRNA 890)
- MIR933 (microRNA 933)
- MIR934 (microRNA 934)
- MIRLET7E (microRNA let-7e)
